Organism: Homo sapiens
Source: Harmonizome dataset DISEASES Text-mining Gene-Disease Association Evidence Scores
Set type: disease
Association: gene-disease associations from automated text-mining of biomedical literature
Measurement: association by text-mining

Genes (122):
NLRC4, RAB6A, RAB1A, CANX, SUMF2, CLPP, YKT6, SPATA19, NLRC5, CARD17P, PIK3C2A, RAN, TLR5, ANKLE1, ANK2, FKBP1A, RCE1, VPS29, MYD88, CASS4, RAB1B, RANBP1, RAB8A, KCNIP4, NAIP,
PDLIM5, MORF4, RIGI, MARCO, GCAT, LAMP1, YBX3, ICMT, COPA, FKBP2, NOD1, BIN3, RNF34, SGTA, HAND1, HSPD1, SKP1, PYCARD, SEL1L, ATF1, HDAC5, ARF1, PXN, SFTPA1, PIN1,
CS, EEA1, NFKBIA, GOT1, TMPRSS15, RHAG, GOT2, TLR4, ARHGDIA, PIDD1, PMM2, PTPN3, WNT10A, SLC1A5, TLR6, SERPINB2, TLR2, GPR162, TFRC, PRDX6, GP2, TXNL4B, M6PR, OCRL, WARS1,
NAT1, DDX19B, CRP, DNAJB1, CD4, SLC6A1, JUND, LBR, CAT, SEMG1, APOH, CCNE1, IKBKB, CR1, HAND2, ALPG, ALPP, ALPL, LAMP2, WAPL, H4C4, H4C1, H4C5, H4C3, H4C2,
H4C12, H4C11, H4C6, H4C15, H4C8, H4C9, TLR1, H4C14, H4C13, H4C16, CX3CL1, CASP7, SQSTM1, RNASE2, IRF3, PI3, SLC35A2, LGALS7, PTGES, CSF2, HTRA1, SCGB1A1

Gene list: legionnaires' disease
A legionellosis that is characterized by severe form of infection producing pneumonia. Symptoms include fever, chills, and cough. (Human Disease Ontology, DOID_10457)
